P-type magnesium transporter activity
Sus scrofa, Gene Ontology annotations

Enables the transfer of a solute or solutes from one side of a membrane to the other according to the reaction: ATP + H2O + Mg2+(out) = ADP + phosphate + Mg2+(in).

Identifier: GO:0015444
Synonyms: magnesium importing ATPase activity
Parent terms: is a magnesium ion transmembrane transporter activity; is a P-type ion transporter activity; is a ATPase-coupled monoatomic cation transmembrane transporter activity
Aspect: molecular function
Evidence codes: IBA biological aspect of ancestor; IEA electronic annotation

Genes annotated directly (1):
- TMEM94 (transmembrane protein 94): enables, IBA; IEA
